normal adenylyl cyclase activity
Schizosaccharomyces pombe, PomBase single-locus phenotype annotations

A molecular function phenotype in which the observed rate of adenylyl cyclase activity is normal (i.e. indistinguishable from wild type).

Identifier: FYPO:0001866
Synonyms: normal adenylate cyclase activity
Parent terms: is a normal catalytic activity

Genes whose perturbation gives this phenotype (1):
- cyr1 (adenylate cyclase): git2-7 (unknown, Not assayed or wild type, Enzyme assay data) PMID:1849107; git2-210 (unknown, Not assayed or wild type, Enzyme assay data) PMID:1849107
